# IL 3 signaling pathway

Organism: Rattus norvegicus
Source: Wikipathways, Enrichment Map gene sets

Genes (84):
- Il3ra (interleukin 3 receptor subunit alpha)
- Matk (megakaryocyte-associated tyrosine kinase)
- Prkcb (protein kinase C, beta)
- Prkaca (protein kinase cAMP-activated catalytic subunit alpha)
- Ywhaq (tyrosine 3-monooxygenase/tryptophan 5-monooxygenase activation protein, theta)
- Crk (CRK proto-oncogene, adaptor protein)
- Gsk3a (glycogen synthase kinase 3 alpha)
- Stat5a (signal transducer and activator of transcription 5A)
- Socs3 (suppressor of cytokine signaling 3)
- Shc1 (SHC adaptor protein 1)
- Jak1 (Janus kinase 1)
- Ywhab (tyrosine 3-monooxygenase/tryptophan 5-monooxygenase activation protein, beta)
- Fcer2 (Fc epsilon receptor II)
- Cdc42 (cell division cycle 42)
- Gsk3b (glycogen synthase kinase 3 beta)
- Fyn (FYN proto-oncogene, Src family tyrosine kinase)
- Bax (BCL2 associated X, apoptosis regulator)
- Il3 (interleukin 3)
- Atf2 (activating transcription factor 2)
- Hras (HRas proto-oncogene, GTPase)
- Pik3cd (phosphatidylinositol-4,5-bisphosphate 3-kinase, catalytic subunit delta)
- Dnm1 (dynamin 1)
- Ppp2ca (protein phosphatase 2 catalytic subunit alpha)
- Map2k1 (mitogen activated protein kinase kinase 1)
- Stat3 (signal transducer and activator of transcription 3)
- Ptpn11 (protein tyrosine phosphatase, non-receptor type 11)
- Hck (HCK proto-oncogene, Src family tyrosine kinase)
- Sos1 (SOS Ras/Rac guanine nucleotide exchange factor 1)
- Mapk3 (mitogen activated protein kinase 3)
- Spi1 (Spi-1 proto-oncogene)
- Pxn (paxillin)
- Foxo1 (forkhead box O1)
- Hspb1 (heat shock protein family B (small) member 1)
- Ptk2 (protein tyrosine kinase 2)
- Lck (LCK proto-oncogene, Src family tyrosine kinase)
- Fes (FES proto-oncogene, tyrosine kinase)
- Bcl2l1 (Bcl2-like 1)
- Raf1 (Raf-1 proto-oncogene, serine/threonine kinase)
- Akt1 (AKT serine/threonine kinase 1)
- Mapk9 (mitogen-activated protein kinase 9)
- Kcnip3 (potassium voltage-gated channel interacting protein 3)
- Id1 (inhibitor of DNA binding 1)
- Crkl (CRK like proto-oncogene, adaptor protein)
- Selp (selectin P)
- Gab2 (GRB2-associated binding protein 2)
- Rac1 (Rac family small GTPase 1)
- Pak1 (p21 (RAC1) activated kinase 1)
- Bcl2l11 (Bcl2-like 11)
- Prkca (protein kinase C, alpha)
- Gab1 (GRB2-associated binding protein 1)
- Stat5b (signal transducer and activator of transcription 5B)
- Mmp9 (matrix metallopeptidase 9)
- Jak2 (Janus kinase 2)
- Bad (BCL2-associated agonist of cell death)
- Rps6kb2 (ribosomal protein S6 kinase B2)
- Mapk1 (mitogen activated protein kinase 1)
- Syk (spleen associated tyrosine kinase)
- Csf2rb (colony stimulating factor 2 receptor subunit beta)
- Src (SRC proto-oncogene, non-receptor tyrosine kinase)
- Slc2a1 (solute carrier family 2 member 1)
- Pik3ca (phosphatidylinositol-4,5-bisphosphate 3-kinase, catalytic subunit alpha)
- Rap1a (RAP1A, member of RAS oncogene family)
- Pik3r1 (phosphoinositide-3-kinase regulatory subunit 1)
- Chek1 (checkpoint kinase 1)
- Tec (tec protein tyrosine kinase)
- Mapkapk2 (MAPK activated protein kinase 2)
- Rara (retinoic acid receptor, alpha)
- Tnfrsf1b (TNF receptor superfamily member 1B)
- Mmp2 (matrix metallopeptidase 2)
- Pik3r2 (phosphoinositide-3-kinase regulatory subunit 2)
- Ptpn6 (protein tyrosine phosphatase, non-receptor type 6)
- Gata2 (GATA binding protein 2)
- Rac2 (Rac family small GTPase 2)
- Mapk14 (mitogen activated protein kinase 14)
- Nfkb1 (nuclear factor kappa B subunit 1)
- Lyn (LYN proto-oncogene, Src family tyrosine kinase)
- Rxra (retinoid X receptor alpha)
- Birc5 (baculoviral IAP repeat-containing 5)
- Grb2 (growth factor receptor bound protein 2)
- Vcl (vinculin)
- Rack1 (receptor for activated C kinase 1)
- Mapk8 (mitogen-activated protein kinase 8)
- Mapk7 (mitogen-activated protein kinase 7)
- Bmx (BMX non-receptor tyrosine kinase)

Identifier: WP319
